Organism: Homo sapiens
Source: singleCellBase
Tissue: Entorhinal cortex

Markers, PMID 31768052 (5):
- GRIK2 (glutamate ionotropic receptor kainate type subunit 2)
- GRIN2B (glutamate ionotropic receptor NMDA type subunit 2B)
- RBFOX1 (RNA binding fox-1 homolog 1)
- GRIA1 (glutamate ionotropic receptor AMPA type subunit 1)
- SYT1 (synaptotagmin 1)

Cell type: Neural cells, Entorhinal cortex
Subtypes: Neurons
Papers: A single-cell atlas of entorhinal cortex from individuals with Alzheimer's disease reveals cell-type-specific gene expression regulation
